torsion dystonia 1
Danio rerio, Alliance of Genome Resources disease annotations

A generalized dystomia characterized by autosomal dominant inheritance of dystonia usually presenting initially as focal, typically in the limbs, but often generalizes with age that has material basis in heterozygous mutation in the TOR1A gene on chromosome 9q34.

Identifier: DOID:0060730
Synonyms: dystonia musculorum deformans 1; dystonia musculorum deformans type 1; DYT1; early-onset generalized torsion dystonia; Early-Onset Primary Dystonia; Early onset torsion dystonia
Parent terms: is a autosomal dominant disease; is a Dystonia Musculorum Deformans
Evidence codes: IEA electronic annotation

Associated genes (3):
- tor1l3 (torsin family 1 like 3): implicated via orthology, IEA based on TOR1A (Hsa), Tor1a (Mmu), ooc-5 (Cel)
- tor1l1 (torsin family 1 like 1): implicated via orthology, IEA based on TOR1A (Hsa), Tor1a (Mmu), ooc-5 (Cel)
- tor2a (torsin family 2, member A): implicated via orthology, IEA based on ooc-5 (Cel)
